# PERCC1-related congenital intractable malabsorptive diarrhea

Organism: Homo sapiens
Source: Orphanet rare diseases and associated genes

Associated genes (1):
- PERCC1 (proline and glutamate rich with coiled coil 1): disease-causing germline mutation(s), PMID:36076104 PMID:38710080

Identifier: ORPHA:714490
Parent terms: is a Intractable diarrhea of infancy; is a Rare non-syndromic inflammatory bowel disease; is a Genetic intractable diarrhea of infancy
